maintenance of protein location in cell
Drosophila melanogaster, Gene Ontology annotations

Any process in which a protein is maintained in a specific location within, or in the membrane of, a cell, and is prevented from moving elsewhere.

Identifier: GO:0032507
Parent terms: is a maintenance of protein location; is a maintenance of location in cell
Child terms with annotated genes: maintenance of protein location in cell cortex (1); protein retention in Golgi apparatus (1); maintenance of protein localization in organelle (8)
Aspect: biological process
Evidence codes: IMP mutant phenotype

Genes annotated directly (7):
- Act5C (Actin 5C): involved in, IMP PMID:16174742
- chic (chickadee): involved in, IMP PMID:16174742
- dia (diaphanous): involved in, IMP PMID:16174742
- pav (pavarotti): involved in, IMP PMID:16174742
- pbl (pebble): involved in, IMP PMID:16174742
- tum (tumbleweed): involved in, IMP PMID:16174742
- zip (zipper): involved in, IMP PMID:16174742

Further genes annotated to more specific terms (10):
CG11857 CG6766 Cog7 KdelR mbo Nup214 ord Parg Parp1 Rok
